# Top 500 down genes for SARS-CoV-2 infection in Rhesus macaques at Group 3 dose in PBMCs at 7 DPI from GSE156701

Organism: Homo sapiens
Source: Enrichr library COVID-19 Related Gene Sets 2021
Set type: gene sets from coronavirus studies: infection signatures, host interactors and screen hits
Resource: https://maayanlab.cloud/covid19/

Genes (451):
AATF, ABCB11, ABCC4, ABCC5, ABHD12, ABHD16A, ABTB2, ACP5, ADAM19, ADORA2B, AFTPH, AGER, AKAP8L, ALCAM, ANGPTL1, ANKRD2, ANKRD24, APC, APOD, ARHGAP24, ARPC1A, ARRDC4, AS3MT, ATP11A, ATP1B3,
ATP6V0D2, ATXN3, BAMBI, BANK1, BANP, BHLHE41, BID, BLNK, BMPR2, BNIPL, BRCA1, BTBD3, BTK, C2CD2L, C2CD5, CASK, CASS4, CATSPERG, CBFA2T3, CBX7, CCDC125, CCDC13, CCND1, CCNL2, CCNT1,
CCNT2, CD300LB, CD300LD, CD86, CDC42BPB, CDH26, CDIPT, CDK19, CEACAM1, CEBPB, CEP120, CEPT1, CERK, CETP, CFD, CHFR, CHKA, CHMP2B, CHST2, CLDN5, CLEC1B, CLEC4A, CLEC4E, CLEC4G, CLEC9A,
CLIP2, CLMP, CLN5, CLPTM1L, CMTM2, CNNM3, CNOT3, CNR2, CNTNAP1, COCH, COL15A1, COL18A1, COL8A2, CPT1A, CREG2, CRYBA1, CTBS, CTNS, CXXC5, CYB561D1, CYB5R1, CYBRD1, DACH1, DCBLD2, DDX27,
DENND2A, DGAT2, DGKD, DGKG, DHRS4, DMD, DOCK3, DOLK, DOT1L, DPAGT1, DPEP2, DPY19L3, DYRK3, EAF2, EBF1, EGFL7, ENTPD1, EPC2, ERGIC1, ESRRA, EYA3, EZH1, F11R, FAM13A, FAM167A,
FAM20A, FAM43A, FANCD2, FAR2, FBRSL1, FCGBP, FCGRT, FCHO2, FFAR2, FGF9, FGGY, FKBP5, FKRP, FNBP1L, FRMD8, FUCA1, FURIN, GADD45G, GALNT1, GAPVD1, GGNBP2, GIGYF1, GJA9, GLIS3, GNG7,
GOLGA3, GPN2, GPR137B, GSE1, H6PD, HACL1, HAUS8, HBEGF, HDAC9, HECW2, HEXIM2, HGF, HHEX, HIGD1A, HOXA1, HSD11B1, HSPA4L, HSPBAP1, HTRA2, HTRA4, ICOSLG, IER5L, IFNGR1, IFT57, IGF2BP3,
IKBIP, IKZF5, IL1R2, IL1RAP, IL33R, INTS12, INTS8, IQSEC1, IRAK4, IRS2, ISCU, ISG20L2, ITPRIP, KAT8, KATNBL1, KCTD12, KDM4B, KHNYN, KIAA1549L, KIAA2013, KLHL14, KLHL36, KPNA4, LAMP2, LAPTM4A,
LAT2, LIPH, LMLN, LOXL3, LPCAT1, LPCAT2, LRIF1, LSM10, LUZP1, MAB21L3, MAN2B1, MAU2, MBD1, MDM2, MECP2, MEF2C, MEGF11, MEPCE, MFSD1, MGAT2, MGME1, MLXIP, MMP10, MTSS1, MYH7B,
MYSM1, NDST2, NECAP1, NEXN, NFAM1, NFATC1, NFKB1, NFKBID, NGRN, NHLRC1, NHSL1, NIPA2, NMNAT3, NPHP4, NQO1, NR2C2, NR4A3, NT5DC1, NUAK2, NUP153, NXF1, NXT2, OCIAD2, OSBPL10, PAF1,
PARM1, PCMTD1, PCYT1A, PDE6H, PDK4, PECR, PER2, PHF2, PI4KB, PID1, PIGX, PLA2G4B, PLA2G7, PLB1, PLCB2, PLEKHM2, PLIN2, PLTP, POU6F1, PPARGC1B, PPM1H, PPP1R12C, PPP2R3C, PPP2R5E, PPP3CA,
PRDM5, PRDM8, PRIMA1, PRPSAP2, PRSS55, PSMD5, PTAFR, PTK2, PTOV1, PTPDC1, PURB, RAB20, RAB32, RALGPS2, RASD1, RASGRP3, RASL10A, RAVER2, RBBP4, RBM23, RBM39, RC3H1, RC3H2, RELL1, RELT,
RGL2, RHOQ, RHPN2, RNASE2, RNASET2, RNF130, RNF41, SAG, SCARF2, SDCCAG8, SDE2, SEC16A, SEL1L3, SEMA7A, SERINC4, SERPINB10, SERPINE2, SETDB2, SFT2D3, SGTB, SH2B3, SH3BP5, SHCBP1, SIDT2, SIGLEC10,
SIGLEC9, SIRAL1, SLC12A9, SLC24A4, SLC25A16, SLC25A20, SLC25A44, SLC29A3, SLC31A2, SLC35A5, SLC35E1, SLC35E3, SLC38A12, SMIM1, SNN, SNX18, SNX30, SP1, SP140, SPG21, SPRY3, SPTBN5, SSX2IP, ST14, STAG1,
STK11IP, STK35, STS, STXBP6, SUN1, SWAP70, SYK, TAF12, TBC1D20, TBC1D9, TCEA2, TCF25, TCN2, TCTN1, TDRD6, TGFBR1, THSD1, TIGD7, TIRAP, TK2, TLE1, TLE3, TLR10, TLR9, TM7SF3,
TMEM120A, TMEM127, TMEM185B, TMEM39B, TMEM41A, TMEM59, TNFRSF13B, TNNI2, TNPO1, TOM1L2, TPCN1, TPPP, TPST1, TRAM1, TRAPPC12, TRIM27, TRIM62, TRIM8, TSC22D2, TSPAN18, TSTD1, TUFT1, TUSC3, TYROBP, UBE2W,
UBN2, UBTD2, UEVLD, UHRF2, UPF3A, UPF3B, USE1, USP16, USP36, USP45, USP49, VASN, VDR, VPS37C, WDFY2, WDFY4, WDR19, WDR82, WFIKKN1, WNT7B, ZBTB18, ZBTB9, ZC3H10, ZDHHC13, ZFP62,
ZFYVE26, ZKSCAN1, ZNF175, ZNF215, ZNF217, ZNF233, ZNF24, ZNF274, ZNF281, ZNF296, ZNF322, ZNF329, ZNF341, ZNF397, ZNF507, ZNF547, ZNF596, ZNF615, ZNF620, ZNF776, ZNF830, ZNF860, ZNRF2, ZSWIM1, ZSWIM8,
ZZEF1

Study: GSE156701
